Gene set: BTO:0000449
Species: Homo sapiens
Database: Enrichr library Jensen TISSUES
Set type: genes or proteins expressed in a tissue or cell type
Resource: http://tissues.jensenlab.org/

Genes (25):
ADAMTS9, AGGF1, AKR1B1, ATP13A2, BCHE, CASK, CCL13, CHD3, CLEC2D, EXTL3, FETUB, FOXF1, GLT8D1, GSTO1, MEST, NKD1, NKD2, NPFFR2, OTOF, SALL2, SAV1, SERINC5, SMTN, THOC5, UNC45A
